Set: hsa-let-7d-5p
Species: Homo sapiens
Database: Harmonizome dataset MiRTarBase microRNA Targets
Link: http://mirtarbase.mbc.nctu.edu.tw/php/detail.php?mirtid=MIRT006406
Set type: microRNA
Association: target gene-microRNA associations from low-throughput or high-throughput microRNA targeting studies
Measurement: association by data aggregation

Genes (106):
ABT1, ADCY9, AKAP8, APP, ARID3A, ARRDC4, BIN3, BUB3, CACNG8, CALCOCO2, CARNMT1, CBR4, CEMIP2, CEP120, CIZ1, CPNE1, CTDP1, DHX57, DICER1, DLC1, DSC3, ERC1, ESPL1, FAM135A, FBXO3,
FERRY3, GLMN, GOLT1B, GPR137B, GPR63, H2AX, HAND1, HMGA2, HOMER1, IGDCC4, IGF1R, IGF2BP1, IGF2BP3, IL13, ISL1, KATNAL1, KMT2A, KPNA5, LARP4B, LBR, LIN28B, LIN52, LRRC42, MIEF1, MPL,
MRPL51, NAA20, NCOA1, NEMP1, NHLRC3, NKAPD1, NR4A1, ONECUT2, PAXBP1, PCGF3, PCNP, PDGFA, POLR2D, PRR13, RAD9A, RALGAPB, RBM12, RFX5, RPL31, RPS6, RPUSD2, SENP5, SLC10A7, SLC11A2, SLC20A1,
SLC30A6, SLC35A4, SMARCAD1, SPATA2, SPRYD4, SREK1, SREK1IP1, STK40, TBC1D9B, TGFBR1, THBS1, TLE4, TMED4, TMEM135, TMTC3, TNRC6A, TOMM20, TPD52L2, TST, USP24, UTP6, VCF1, ZBTB24, ZBTB39, ZNF200,
ZNF280B, ZNF354B, ZNF526, ZNF644, ZNF746, ZNF763
